MRPL16 (Homo sapiens): relations recorded in curated interaction databases

MRPL16 interacts with ABT1 (BioGRID) [PMID 33961781]; ACE2 (BioGRID) [PMID 34709727]; AFF1 (BioGRID) [PMID 35831314]; AMACR (BioGRID) [PMID 33961781]; ANLN (IntAct/BioGRID) [PMID 26496610]; ARHGAP19 (IntAct/BioGRID) [PMID 32203420]; ATAD3A (IntAct) [PMID 22453275]; ATAD3B (IntAct) [PMID 22453275]; AUH (BioGRID) [PMID 32877691]; AURKA (IntAct/BioGRID) [PMID 26496610]; AURKAIP1 (IntAct) [PMID 32737313]; AURKB (IntAct/BioGRID) [PMID 32707033]; C1QBP (BioGRID) [PMID 32877691]; CANX (IntAct/BioGRID) [PMID 30021884]; CD81 (BioGRID) [PMID 35831314]; CDC14B (BioGRID) [PMID 27432908]; CDC42 (BioGRID) [PMID 31871319]; CFTR (IntAct) [PMID 36012204]; CHCHD1 (IntAct) [PMID 32737313]; COQ8A (IntAct/BioGRID) [PMID 32707033]; CYLD (BioGRID) [PMID 27591049]; DAP3 (IntAct) [PMID 32737313]; DDRGK1 (BioGRID) [PMID 32807901]; DHX32 (IntAct/BioGRID) [PMID 28514442, 33961781]; ELK4 (IntAct/BioGRID) [PMID 31980649].
MRPL16 interacts with EPHX1 (BioGRID) [PMID 35831314]; EXD2 (BioGRID) [PMID 32877691]; FAHD1 (BioGRID) [PMID 33961781]; FBXW7 (BioGRID) [PMID 33658012]; FURIN (BioGRID) [PMID 34709727]; GADD45GIP1 (IntAct/BioGRID) [PMID 25278503, 28892042, 32737313, 33961781]; GATD3 (BioGRID) [PMID 32877691]; GFM1 (IntAct/BioGRID) [PMID 32737313, 32877691]; GNL3 (BioGRID) [PMID 33961781]; GRK6 (IntAct/BioGRID) [PMID 32707033]; H1-7 (BioGRID) [PMID 33961781]; H2AC4 (BioGRID) [PMID 33961781]; H2AC8 (BioGRID) [PMID 33961781]; H2BC12L (IntAct/BioGRID) [PMID 30021884]; HINT2 (BioGRID) [PMID 32877691]; HNRNPA1 (BioGRID) [PMID 26186194]; HNRNPU (BioGRID) [PMID 33961781]; HSCB (IntAct/BioGRID) [PMID 28380382]; HSPD1 (IntAct/BioGRID) [PMID 28514442, 33961781]; INS (BioGRID) [PMID 32457219]; IQCB1 (IntAct/BioGRID) [PMID 21565611]; KLF15 (IntAct/BioGRID) [PMID 35140242]; LAMP1 (BioGRID) [PMID 34079125]; LGALS9 (BioGRID) [PMID 31995728]; LIN28A (BioGRID) [PMID 33961781].
MRPL16 interacts with LRRK2 (IntAct) [PMID 31046837]; MAGEA9 (BioGRID) [PMID 33961781]; MAGEA9B (BioGRID) [PMID 33961781]; MALSU1 (IntAct/BioGRID) [PMID 28892042, 33961781]; MAP2K7 (IntAct/BioGRID) [PMID 32707033]; MAPT (IntAct) [PMID 35063084]; MARCKSL1 (BioGRID) [PMID 22939629]; MAST1 (IntAct/BioGRID) [PMID 32707033]; MDH2 (BioGRID) [PMID 32877691]; METTL17 (BioGRID) [PMID 32877691]; MFAP1 (BioGRID) [PMID 35831314]; MIEF1 (IntAct) [PMID 28892042]; MRM2 (BioGRID) [PMID 33961781]; MRPL1 (IntAct/BioGRID) [PMID 26496610]; MRPL10 (IntAct/BioGRID) [PMID 25278503, 28514442, 28892042, 32737313, 33961781]; MRPL11 (IntAct/BioGRID) [PMID 22939629, 25278503, 28892042, 32737313, 32877691, 35831314]; MRPL12 (IntAct/BioGRID) [PMID 28514442, 32737313, 33961781]; MRPL13 (IntAct/BioGRID) [PMID 22939629, 25278503, 28892042, 32737313, 33961781]; MRPL14 (IntAct/BioGRID) [PMID 22939629, 25278503, 28892042, 32737313]; MRPL15 (IntAct/BioGRID) [PMID 22939629, 25278503, 28892042, 32737313]; MRPL17 (IntAct) [PMID 25278503, 28892042, 32737313]; MRPL18 (IntAct/BioGRID) [PMID 25278503, 28892042, 33961781]; MRPL19 (IntAct/BioGRID) [PMID 22939629, 25278503, 28892042, 32737313]; MRPL2 (IntAct/BioGRID) [PMID 22939629, 25278503, 28892042, 32737313, 33961781]; MRPL20 (IntAct) [PMID 25278503, 28892042, 32737313].
MRPL16 interacts with MRPL21 (IntAct) [PMID 25278503, 28892042, 32737313]; MRPL22 (IntAct/BioGRID) [PMID 22939629, 25278503, 28892042]; MRPL23 (IntAct/BioGRID) [PMID 25278503, 28892042, 32737313, 33961781]; MRPL24 (IntAct) [PMID 25278503, 28892042, 32737313]; MRPL27 (IntAct/BioGRID) [PMID 19497863, 25278503, 28892042, 32737313, 33961781]; MRPL28 (IntAct/BioGRID) [PMID 25278503, 26186194, 28514442, 28892042, 32737313, 33961781]; MRPL3 (IntAct/BioGRID) [PMID 25278503, 28892042, 32737313, 35831314]; MRPL30 (IntAct/BioGRID) [PMID 25278503, 28892042, 32737313, 33961781]; MRPL32 (IntAct/BioGRID) [PMID 25278503, 28892042, 32737313, 35831314]; MRPL33 (IntAct) [PMID 19497863, 25278503, 28892042, 32737313]; MRPL34 (IntAct) [PMID 25278503, 28892042, 32737313]; MRPL35 (IntAct/BioGRID) [PMID 25278503, 28892042, 32737313, 33961781]; MRPL36 (IntAct) [PMID 25278503, 28892042, 32737313]; MRPL37 (IntAct/BioGRID) [PMID 25278503, 26186194, 28514442, 28892042, 32737313, 33961781]; MRPL38 (IntAct/BioGRID) [PMID 22939629, 25278503, 28892042, 32737313]; MRPL39 (IntAct/BioGRID) [PMID 25278503, 26186194, 28514442, 28892042, 32737313, 33961781 and 1 more]; MRPL4 (IntAct/BioGRID) [PMID 19497863, 25278503, 26186194, 28514442, 28892042, 32737313 and 1 more]; MRPL40 (IntAct/BioGRID) [PMID 22939629, 25278503, 28892042, 32737313]; MRPL41 (IntAct/BioGRID) [PMID 25278503, 28514442, 28892042, 32737313, 33961781]; MRPL42 (IntAct/BioGRID) [PMID 25278503, 28514442, 28892042, 32737313, 33961781]; MRPL43 (IntAct) [PMID 25278503, 28892042, 32737313]; MRPL44 (IntAct) [PMID 25278503, 28892042, 32737313]; MRPL45 (IntAct) [PMID 25278503, 28892042, 32737313]; MRPL46 (IntAct/BioGRID) [PMID 25278503, 28892042, 32737313, 33961781]; MRPL47 (IntAct/BioGRID) [PMID 25278503, 26186194, 28514442, 28892042, 32737313, 33961781].
MRPL16 interacts with MRPL48 (IntAct) [PMID 25278503, 28892042, 32737313]; MRPL49 (IntAct) [PMID 25278503, 28892042, 32737313]; MRPL50 (IntAct/BioGRID) [PMID 25278503, 26496610, 28514442, 28892042, 32737313, 33961781]; MRPL51 (IntAct/BioGRID) [PMID 25278503, 28892042, 32737313, 33961781]; MRPL52 (IntAct/BioGRID) [PMID 25278503, 28892042, 33961781]; MRPL53 (IntAct/BioGRID) [PMID 25278503, 28892042, 32737313, 33961781]; MRPL54 (IntAct/BioGRID) [PMID 28892042, 32737313, 35831314]; MRPL55 (IntAct) [PMID 28892042, 32737313]; MRPL57 (IntAct) [PMID 25278503, 28892042, 32737313]; MRPL58 (IntAct/BioGRID) [PMID 20186120, 25278503, 28892042, 32737313, 32877691]; MRPL9 (IntAct/BioGRID) [PMID 25278503, 26496610, 28892042, 32737313]; MRPS10 (IntAct) [PMID 32737313]; MRPS11 (IntAct) [PMID 32737313]; MRPS12 (IntAct) [PMID 32737313]; MRPS14 (IntAct) [PMID 32737313]; MRPS15 (IntAct) [PMID 32737313]; MRPS16 (IntAct) [PMID 32737313]; MRPS17 (IntAct) [PMID 32737313]; MRPS18A (IntAct/BioGRID) [PMID 25278503, 28892042, 32737313, 33961781]; MRPS18B (IntAct) [PMID 32737313]; MRPS18C (IntAct) [PMID 32737313]; MRPS2 (IntAct) [PMID 32737313]; MRPS21 (IntAct) [PMID 32737313]; MRPS22 (IntAct) [PMID 32737313]; MRPS23 (IntAct) [PMID 32737313].
MRPL16 interacts with MRPS24 (IntAct) [PMID 32737313]; MRPS25 (IntAct/BioGRID) [PMID 32737313, 33961781]; MRPS26 (IntAct) [PMID 32737313]; MRPS27 (IntAct) [PMID 32737313]; MRPS28 (IntAct) [PMID 32737313]; MRPS30 (IntAct/BioGRID) [PMID 25278503, 26186194, 28514442, 28892042, 32737313, 33961781]; MRPS31 (IntAct) [PMID 32737313]; MRPS33 (IntAct) [PMID 32737313]; MRPS34 (IntAct) [PMID 32737313]; MRPS35 (IntAct) [PMID 32737313]; MRPS5 (IntAct) [PMID 32737313]; MRPS6 (IntAct) [PMID 32737313]; MRPS7 (IntAct/BioGRID) [PMID 26344197, 32737313]; MRPS9 (IntAct) [PMID 32737313]; MSLN (BioGRID) [PMID 22939629]; MTG1 (BioGRID) [PMID 32877691]; MTG2 (BioGRID) [PMID 32877691]; MTIF2 (BioGRID) [PMID 32877691]; MTIF3 (BioGRID) [PMID 32877691]; MTRES1 (BioGRID) [PMID 27499296, 32877691]; MTRF1 (BioGRID) [PMID 32877691]; MTRF1L (BioGRID) [PMID 32877691]; MTRFR (BioGRID) [PMID 32877691]; MYC (BioGRID) [PMID 35013218]; MYCN (BioGRID) [PMID 35013218].
MRPL16 interacts with NDUFAB1 (IntAct) [PMID 28892042]; NDUFS3 (BioGRID) [PMID 27499296]; NEIL1 (BioGRID) [PMID 33961781]; NFX1 (BioGRID) [PMID 31059266]; NGRN (BioGRID) [PMID 32877691]; NR2C2 (BioGRID) [PMID 30463901]; PLEKHA4 (BioGRID) [PMID 31091453]; PMPCA (BioGRID) [PMID 32877691]; PMPCB (BioGRID) [PMID 32877691]; PRKN (BioGRID) [PMID 35256949]; PRR3 (BioGRID) [PMID 33961781]; PTCD3 (IntAct) [PMID 32737313]; PXN (IntAct/BioGRID) [PMID 31980649]; RAC2 (BioGRID) [PMID 31871319]; RAC3 (BioGRID) [PMID 31871319]; RBM47 (BioGRID) [PMID 29395067]; RBMS2 (BioGRID) [PMID 22939629, 33961781]; RBMS3 (BioGRID) [PMID 33961781]; RC3H2 (BioGRID) [PMID 30209976]; RECQL4 (BioGRID) [PMID 29229926]; RHOA (BioGRID) [PMID 31871319]; RHOB (BioGRID) [PMID 31871319]; RHOBTB1 (BioGRID) [PMID 31871319]; RHOC (BioGRID) [PMID 31871319]; RHOD (BioGRID) [PMID 31871319].
MRPL16 interacts with RHOF (BioGRID) [PMID 31871319]; RHOG (BioGRID) [PMID 31871319]; RHOH (BioGRID) [PMID 31871319]; RHOJ (BioGRID) [PMID 31871319]; RHOU (BioGRID) [PMID 31871319]; RHOV (BioGRID) [PMID 31871319]; RND2 (BioGRID) [PMID 31871319]; RND3 (BioGRID) [PMID 31871319]; RPL10 (BioGRID) [PMID 33961781]; RPL13 (BioGRID) [PMID 26186194, 33961781]; RPL13A (BioGRID) [PMID 33961781]; RPL17 (BioGRID) [PMID 33961781]; RPL18 (IntAct/BioGRID) [PMID 28514442, 33961781]; RPL19 (BioGRID) [PMID 33961781]; RPL23A (BioGRID) [PMID 26344197]; RPL26 (BioGRID) [PMID 33961781]; RPL27A (BioGRID) [PMID 33961781]; RPL3 (BioGRID) [PMID 33961781]; RPL31 (BioGRID) [PMID 33961781]; RPL35 (BioGRID) [PMID 33961781]; RPL36AL (BioGRID) [PMID 33961781]; RPL37 (BioGRID) [PMID 33961781]; RPL9 (BioGRID) [PMID 26344197]; RPL9P7 (BioGRID) [PMID 26344197]; RPL9P8 (BioGRID) [PMID 26344197].
MRPL16 interacts with RPS15A (BioGRID) [PMID 26344197]; RPS6 (BioGRID) [PMID 33961781]; RPS8 (IntAct/BioGRID) [PMID 26186194, 28514442, 33961781]; SGK3 (IntAct/BioGRID) [PMID 32707033]; SNRNP70 (BioGRID) [PMID 29802200]; SNX11 (IntAct/BioGRID) [PMID 28514442, 33961781]; SNX27 (BioGRID) [PMID 34315543]; SRSF3 (BioGRID) [PMID 33961781]; SRSF4 (BioGRID) [PMID 33961781]; SRSF5 (BioGRID) [PMID 33961781]; TACO1 (BioGRID) [PMID 32877691]; TBRG4 (BioGRID) [PMID 32877691]; TIPARP (BioGRID) [PMID 35439318]; TMEM177 (BioGRID) [PMID 22939629]; TRIM67 (BioGRID) [PMID 36215168]; TRUB2 (BioGRID) [PMID 32877691]; TSFM (BioGRID) [PMID 32877691]; TUFM (BioGRID) [PMID 32877691]; YARS2 (BioGRID) [PMID 33961781]; YBX1 (IntAct/BioGRID) [PMID 22118625, 33961781]; YBX2 (BioGRID) [PMID 33961781]; ZRANB1 (BioGRID) [PMID 35944360].
MRPL16 is in a complex with DAP3 (CORUM) [PMID 14681386]; GADD45GIP1 (IntAct) [PMID 14681455, 25838379, 26789594, 27023846]; KGD4 (CORUM) [PMID 14681386]; LACTB (CORUM) [PMID 14681386]; MRPL1 (IntAct/CORUM) [PMID 14681386, 14681455, 25838379, 26789594, 27023846]; MRPL10 (IntAct/CORUM) [PMID 14681386, 14681455, 25838379, 26789594, 27023846]; MRPL11 (IntAct/CORUM) [PMID 14681386, 14681455, 25838379, 26789594, 27023846]; MRPL12 (IntAct/CORUM) [PMID 14681386, 14681455, 25838379, 26789594, 27023846]; MRPL13 (IntAct/CORUM) [PMID 14681386, 14681455, 25838379, 26789594, 27023846]; MRPL14 (IntAct/CORUM) [PMID 14681386, 14681455, 25838379, 26789594, 27023846]; MRPL15 (IntAct/CORUM) [PMID 14681386, 14681455, 25838379, 26789594, 27023846]; MRPL17 (IntAct/CORUM) [PMID 14681386, 14681455, 25838379, 26789594, 27023846]; MRPL18 (IntAct/CORUM) [PMID 14681386, 14681455, 25838379, 26789594, 27023846]; MRPL19 (IntAct/CORUM) [PMID 14681386, 14681455, 25838379, 26789594, 27023846]; MRPL2 (IntAct/CORUM) [PMID 14681386, 14681455, 25838379, 26789594, 27023846]; MRPL20 (IntAct/CORUM) [PMID 14681386, 14681455, 25838379, 26789594, 27023846]; MRPL21 (IntAct/CORUM) [PMID 14681386, 14681455, 25838379, 26789594, 27023846]; MRPL22 (IntAct/CORUM) [PMID 14681386, 14681455, 25838379, 26789594, 27023846]; MRPL23 (IntAct/CORUM) [PMID 14681386, 14681455, 25838379, 26789594, 27023846]; MRPL24 (IntAct/CORUM) [PMID 14681386, 14681455, 25838379, 26789594, 27023846]; MRPL27 (IntAct/CORUM) [PMID 14681386, 14681455, 25838379, 26789594, 27023846]; MRPL28 (IntAct/CORUM) [PMID 14681386, 14681455, 25838379, 26789594, 27023846]; MRPL3 (IntAct/CORUM) [PMID 14681386, 14681455, 25838379, 26789594, 27023846]; MRPL30 (IntAct/CORUM) [PMID 14681386, 14681455, 25838379, 26789594, 27023846]; MRPL32 (IntAct/CORUM) [PMID 14681386, 14681455, 25838379, 26789594, 27023846].
MRPL16 is in a complex with MRPL33 (IntAct/CORUM) [PMID 14681386, 14681455, 25838379, 26789594, 27023846]; MRPL34 (IntAct/CORUM) [PMID 14681386, 14681455, 25838379, 26789594, 27023846]; MRPL35 (IntAct/CORUM) [PMID 14681386, 14681455, 25838379, 26789594, 27023846]; MRPL36 (IntAct/CORUM) [PMID 14681386, 14681455, 25838379, 26789594, 27023846]; MRPL37 (IntAct/CORUM) [PMID 14681386, 14681455, 25838379, 26789594, 27023846]; MRPL38 (IntAct/CORUM) [PMID 14681386, 14681455, 25838379, 26789594, 27023846]; MRPL39 (IntAct/CORUM) [PMID 14681386, 14681455, 25838379, 26789594, 27023846]; MRPL4 (IntAct/CORUM) [PMID 14681386, 14681455, 25838379, 26789594, 27023846]; MRPL40 (IntAct/CORUM) [PMID 14681386, 14681455, 25838379, 26789594, 27023846]; MRPL41 (IntAct/CORUM) [PMID 14681386, 14681455, 25838379, 26789594, 27023846]; MRPL42 (IntAct/CORUM) [PMID 14681386, 14681455, 25838379, 26789594, 27023846]; MRPL43 (IntAct/CORUM) [PMID 14681386, 14681455, 25838379, 26789594, 27023846]; MRPL44 (IntAct/CORUM) [PMID 14681386, 14681455, 25838379, 26789594, 27023846]; MRPL45 (IntAct/CORUM) [PMID 14681386, 14681455, 25838379, 26789594, 27023846]; MRPL46 (IntAct/CORUM) [PMID 14681386, 14681455, 25838379, 26789594, 27023846]; MRPL47 (IntAct/CORUM) [PMID 14681386, 14681455, 25838379, 26789594, 27023846]; MRPL48 (IntAct/CORUM) [PMID 14681386, 14681455, 25838379, 26789594, 27023846]; MRPL49 (IntAct/CORUM) [PMID 14681386, 14681455, 25838379, 26789594, 27023846]; MRPL50 (IntAct/CORUM) [PMID 14681386, 14681455, 25838379, 26789594, 27023846]; MRPL51 (IntAct/CORUM) [PMID 14681386, 14681455, 25838379, 26789594, 27023846]; MRPL52 (IntAct/CORUM) [PMID 14681386, 14681455, 25838379, 26789594, 27023846]; MRPL53 (IntAct/CORUM) [PMID 14681386, 14681455, 25838379, 26789594, 27023846]; MRPL54 (IntAct/CORUM) [PMID 14681386, 14681455, 25838379, 26789594, 27023846]; MRPL55 (IntAct/CORUM) [PMID 14681386, 14681455, 25838379, 26789594, 27023846]; MRPL57 (IntAct) [PMID 14681455, 25838379, 26789594, 27023846].
MRPL16 is in a complex with MRPL58 (IntAct) [PMID 14681455, 25838379, 26789594, 27023846]; MRPL9 (IntAct/CORUM) [PMID 14681386, 14681455, 25838379, 26789594, 27023846]; MRPS10 (CORUM) [PMID 14681386]; MRPS11 (CORUM) [PMID 14681386]; MRPS12 (CORUM) [PMID 14681386]; MRPS14 (CORUM) [PMID 14681386]; MRPS15 (CORUM) [PMID 14681386]; MRPS16 (CORUM) [PMID 14681386]; MRPS17 (CORUM) [PMID 14681386]; MRPS18A (IntAct/CORUM) [PMID 14681386, 14681455, 25838379, 26789594, 27023846]; MRPS18B (CORUM) [PMID 14681386]; MRPS18C (CORUM) [PMID 14681386]; MRPS2 (CORUM) [PMID 14681386]; MRPS21 (CORUM) [PMID 14681386]; MRPS22 (CORUM) [PMID 14681386]; MRPS23 (CORUM) [PMID 14681386]; MRPS24 (CORUM) [PMID 14681386]; MRPS25 (CORUM) [PMID 14681386]; MRPS26 (CORUM) [PMID 14681386]; MRPS27 (CORUM) [PMID 14681386]; MRPS28 (CORUM) [PMID 14681386]; MRPS30 (IntAct/CORUM) [PMID 14681386, 14681455, 25838379, 26789594, 27023846]; MRPS31 (CORUM) [PMID 14681386]; MRPS33 (CORUM) [PMID 14681386]; MRPS34 (CORUM) [PMID 14681386].
MRPL16 is in a complex with MRPS35 (CORUM) [PMID 14681386]; MRPS5 (CORUM) [PMID 14681386]; MRPS6 (CORUM) [PMID 14681386]; MRPS7 (CORUM) [PMID 14681386]; MRPS9 (CORUM) [PMID 14681386].